Nervous System Neoplasms
Homo sapiens, Harmonizome dataset HuGE Navigator Gene-Phenotype Associations

Set type: phenotype
Association: gene-phenotype associations by automated GWAS curation
Measurement: genetic association by text-mining

Genes (9):
IL6, NUMBL, IDH1, ATP2A3, LNX1, NF2, EGF, BRAF, PHOX2B
